# SL 327

Organism: Homo sapiens
Source: Probes & Drugs

Targets (12):
- ALDH1A1 (aldehyde dehydrogenase 1 family member A1): biochemical pActivity 4.45
- RORC (RAR related orphan receptor C): biochemical pActivity 4.45
- JUN (Jun proto-oncogene, AP-1 transcription factor subunit): biochemical pActivity 5.69
- MAPK1 (mitogen-activated protein kinase 1): biochemical pActivity 6.28
- KMT2A (lysine methyltransferase 2A): biochemical pActivity 4.55
- HSD17B10 (hydroxysteroid 17-beta dehydrogenase 10): biochemical pActivity 4.4
- MAPT (microtubule associated protein tau): biochemical pActivity 4.9
- MEN1 (menin 1): biochemical pActivity 4.55
- MAP2K2 (mitogen-activated protein kinase kinase 2): inhibitor; biochemical pActivity 6.66
- ALOX15 (arachidonate 15-lipoxygenase): biochemical pActivity 4.6
- FTL (ferritin light chain): biochemical pActivity 4.5
- CYP3A4 (cytochrome P450 family 3 subfamily A member 4): biochemical pActivity 5.9
